Organism: Homo sapiens
Source: Alliance of Genome Resources disease annotations
Evidence codes: IAGP association of genotype and phenotype

Associated genes (1):
- CACHD1 (cache domain containing 1): implicated, IAGP

Disease: Davis-Wells syndrome
A syndrome characterized by mild cognitive impairment, dysmorphism featuring oculoauricular abnormalities, and developmental defects involving genitourinary and digestive tracts that has material basis in homozygous or compound heterozygous mutation in the CACHD1 gene on chromosome 1p31.
Identifier: DOID:0070692
Parent terms: is a autosomal recessive disease; is a syndrome
